# negative regulation of ERK1 and ERK2 cascade (GO:0070373)

Organism: Rattus norvegicus
Source: miEAA, GO Annotations indirect mature

microRNAs (25):
rno-miR-222-3p, rno-miR-216a-5p, rno-miR-21-5p, rno-miR-135a-5p, rno-miR-146a-5p, rno-miR-26a-5p, rno-miR-181c-5p, rno-miR-1-3p, rno-miR-212-3p, rno-miR-200c-5p, rno-miR-206-3p, rno-miR-132-3p, rno-miR-200a-5p, rno-miR-200b-5p, rno-miR-351-5p, rno-miR-21-3p, rno-miR-320-3p, rno-miR-146b-5p, rno-miR-29a-3p, rno-miR-93-5p, rno-miR-26b-5p, rno-miR-27a-3p, rno-miR-144-3p, rno-miR-101a-3p, rno-miR-199a-5p
